Organism: Homo sapiens
Source: ChEA3 tissue library, other lower GI
Content: genes co-expressed with the factor in samples of this tissue

Co-expressed genes (300):
NFAT5, RUFY3, PSME4, RC3H2, PHC3, KANSL1L, PCNX4, ZNF37A, RSPRY1, AFF4, TRIM33, CLOCK, TCF12, ARIH1, MON2, ASB4, CDH12P2, PLEKHA8, RANBP2, AKAP11, ZNF841, GGNBP1, TEX35, PIK3C3, MAP4K5,
PFN1P2, DELEC1, FNTA, ZNF37BP, RASA1, CEP95, NCOA3, ATXN1, CRYZP1, TECRL, HACE1, ATP2C1, ICE2, AC000367.1, HTRA4, DDHD1, KATNAL1, PIAS2, ALG13, ATXN7, ZMYM2, LECT2, UBN2, SPAG9, RUFY2,
USP45, ZNF441, TMED8, LATS1, DIS3, IDE, KLHL7, ZNF75D, ZPBP2, PRKD3, CPN2, ANGEL2, MFN1, RALGAPB, ZFYVE16, RNF152, TNKS, KLHL9, NUDT13, ZFP28, MAP4K3, BRAF, TRAPPC3L, TMEM106B, N4BP2L2,
WDR35, RP11-749H20.3, MKLN1, ZNF81, TPRXL, TENT2, OR11A1, LTN1, ZNF254, SCFD1, TPP2, ALG10B, EFCAB13, MAPK8, ATR, S100PBP, PHTF1, ZNF638, FHIP2A, ATF2, AL596220.1, ZNF510, ZNF782, NSD3, HECTD1,
OSBPL9, RP11-192M23.1, DYNAP, PTPN4, RC3H1, RAB11FIP1P1, ATM, PCM1, NCBP1, MED13, ZNF41, TASOR, EPC2, AC002400.1, SLC35A5, MTAP, ARHGEF12, GNPTAB, PUS7L, DMTF1, ZNF736, MTCYBP14, GCSAML, ZSCAN30, WDR19,
PDS5A, ZYG11B, APPBP2, VEZT, SMC6, PCDHB12, PAPOLA, HOOK3, EIF2AK2, LHFPL5, ATRX, XPO4, ZFYVE9, ZBTB1, SNTB2, BEND6, TASOR2, KCNV1, ZNF780B, UBR3, ZNF17, SCAF11, UBE3A, ASXL2, CAPN7,
ADAM17, CAPS2, MAP3K7, DPY19L2P1, DGKH, ANKRD10, YTHDC2, PTPDC1, PDE6C, RP11-29O13.1, ZKSCAN8, MARCHF7, USP37, B4GALNT2, PTAR1, ZNF107, CAMSAP2, TAF2, TMC2, ANKRD61, SMG1, ZNF480, TRIP11, ZNF709, VNN3P,
TAS2R14, ZFX, RP11-219A15.1, BTBD1, BRD10, ABI2, NPEPPS, CHD1, ZNF333, CACUL1, ZKSCAN1, NUFIP2, OXR1, CEP120, SF3B1, TJP1, WDR75, PGBD2, AP1G1, ZNF248, UBR5, MRTFB, NR1D2, ZNF25, TRPM7,
UBR1, APLF, AEBP2, PRTG, PRMT3, RP11-474D14.2, EFCAB7, ZNF207, TNKS2, SS18, KTN1, ZBTB11, PPIP5K2, BRWD1, TRAPPC6B, RP11-274B21.1, NF1, ADAM10, FER, SLC30A6, CHML, NUP58, JMY, RYK, MATR3,
SMAD4, CLK4, FBXO38, CBR4, INTS8, SENP6, HERC4, NAPG, ZNF84, WDR26, CCDC169, WWC2, IQCF3, VPS54, CYB5R4, CPLANE1, NAA25, DPY19L1P1, FZD6, MYSM1, RP1-224A6.8, NHLRC2, PTPRG, ZNF655, RP11-484L7.2,
RLIM, PRDM5, CDK13, RP1-290F12.3, RP11-453N18.1, RAB3GAP2, RBM12B, ARHGAP21, SNX14, ZBTB44, AC024560.3, SMAD5, CFL1P1, DDX17, TPH2, MFAP3, AACSP1, TRIM23, KRR1P1, ZNF224, MTX3, SUPT20H, PPP2R5E, CHIC1, TOGARAM1,
ZBTB37, MED23, ZNF260, NKTR, AQR, RPRD1A, EPS15, LRP6, MAP3K2, KATNBL1, RASA2, FAM120C, RPS15AP16, TIGD7, PTEN, WHAMMP2, ZC3HAV1L, SOS1, ATAD1, ZC3H11A, RICTOR, RESF1, DENND4A, CHM, QSER1

Transcription factor: ZNF621 (zinc finger protein 621)
